# Macrophage, Lung, Lung Adenocarcinoma

Organism: Homo sapiens
Source: CellMarker 2.0
Tissue: Lung
Condition: Lung Adenocarcinoma

Marker genes (19):
- APOE (apolipoprotein E): experiment (PMID 33144684)
- C1QA (complement C1q A chain): experiment (PMID 35140113)
- CCR2 (C-C motif chemokine receptor 2): experiment (PMID 33144684)
- CD14 (CD14 molecule): experiment (PMID 33144684)
- CD163 (CD163 molecule): experiment (PMID 33144684, 33520406); review (PMID 33783985)
- CD68 (CD68 molecule): experiment (PMID 20802348, 33144684, 33520406)
- CD84 (CD84 molecule): experiment (PMID 33520406)
- CSF1R (colony stimulating factor 1 receptor): experiment (PMID 33144684)
- CX3CR1 (C-X3-C motif chemokine receptor 1): experiment (PMID 33144684)
- FCGR1A (Fc gamma receptor Ia): experiment (PMID 33144684)
- FCGR3A (Fc gamma receptor IIIa): experiment (PMID 33144684)
- ITGAM (integrin subunit alpha M): experiment (PMID 33144684)
- ITGAX (integrin subunit alpha X): experiment (PMID 33144684)
- LGMN (legumain): experiment (PMID 35140113)
- MARCO (macrophage receptor with collagenous structure): experiment (PMID 33144684)
- MCEMP1 (mast cell expressed membrane protein 1): experiment (PMID 33144684)
- MRC1 (mannose receptor C-type 1): experiment (PMID 33144684)
- MS4A4A (membrane spanning 4-domains A4A): experiment (PMID 33520406)
- MSR1 (macrophage scavenger receptor 1): experiment (PMID 33144684)

Cell Ontology: CL:0000235
Papers: Stromal macrophage expressing CD204 is associated with tumor aggressiveness in lung adenocarcinoma. Journal of thoracic oncology : official publication of the International 2010 (PMID 20802348) | Single-cell RNA sequencing reveals heterogeneous tumor and immune cell populations in early-stage lung adenocarcinomas harboring EGFR mutations. Oncogene 2020 (PMID 33144684) | A gene expression signature associated with B cells predicts benefit from immune checkpoint blockade in lung adenocarcinoma. Oncoimmunology 2021 (PMID 33520406) | Landscape and dynamics of single tumor and immune cells in early and advanced-stage lung adenocarcinoma. Clinical and translational medicine 2021 (PMID 33783985) | Single-cell transcriptome analysis revealed a suppressive tumor immune microenvironment in EGFR mutant lung adenocarcinoma. Journal for immunotherapy of cancer 2022 (PMID 35140113)
